# podosome

Organism: Homo sapiens
Source: Harmonizome dataset GO Cellular Component Annotations 2025
Set type: cellular component
Association: gene-cellular component associations from curated gene annotations
Measurement: association by literature curation

An actin-rich adhesion structure characterized by formation upon cell substrate contact and localization at the substrate-attached part of the cell, contain an F-actin-rich core surrounded by a ring structure containing proteins such as vinculin and talin, and have a diameter of 0.5 mm. (Gene Ontology, GO_0002102)

Genes (21):
ADAM8, AMOTL2, ARAP1, ASAP1, BIN2, DBNL, ERC1, FERMT3, FLII, FLNA, FSCN1, GSN, KIF9, LPXN, PHLDB2, PLEC, SH3PXD2A, SH3PXD2B, SPATA13, TOX4, VCAM1

Link: http://amigo.geneontology.org/amigo/term/GO:0002102
